potassium channel activity (GO:0005267)
Drosophila melanogaster, FlyEnrichr library GO Molecular Function 2018

Set type: genes annotated to a Gene Ontology molecular function

Genes (32):
Grik CG42594 Sh GluRIIB CG10864 galene CG1688 clumsy Elk sei Shal eag CG42340 sand Shab Shaw CG43155 Ekar CG11155 GluRIA Hk Task7 SLO2 Task6 CG34396
GluRIID GluRIIA KCNQ Shawl GluRIIC Ork1 slo
